Regulator (lncRNA or gene): EGFR (epidermal growth factor receptor)
Species: Homo sapiens
Database: LncTarD

Positively regulated targets (1):
- HOTAIR (HOX transcript antisense RNA): Triple-receptor negative breast cancer, chemosensitivity(-);cell growth(+); PMID 25883211
